Organism: Mus musculus
Source: Gene Ontology annotations
Aspect: cellular component
Evidence codes: IBA biological aspect of ancestor; IEA electronic annotation; ISO sequence orthology; ISS sequence or structural similarity

Genes annotated directly (3):
- Ang (angiogenin, ribonuclease, RNase A family, 5): part of, ISO; ISS
- Lrrc78 (leucine rich repeat containing 78): part of, IBA
- Rnh1 (ribonuclease/angiogenin inhibitor 1): part of, IBA; IEA; ISO

Genes annotated directly: part of, ISO (5):
Ang5, Ang4, Ang6, Ang3, Ang2

GO term: angiogenin-PRI complex
A stable heterodimer of angiogenin and placental ribonuclease inhibitor; interaction between angiogenin and PRI prevents angiogenin binding to its receptor to stimulate angiogenesis.
Identifier: GO:0032311
Synonyms: angiogenin-placental ribonuclease inhibitor complex
Parent terms: is a extracellular protein-containing complex
